# PMC3138532__F1

Organism: Homo sapiens
Source: Harmonizome dataset PFOCR Pathway Figure Associations 2024
Set type: pathway
Association: protein-pathway associations extracted from figures in published literature
Measurement: association by literature curation

HNSCC tumor microenvironment (Pathway Figure Optical Character Recognition, )

Genes (7):
SRC IGF1R STAT3 EGF EGFR MTOR GRB2

Study: PMC3138532
Link: https://pfocr.wikipathways.org/figures/PMC3138532__F1.html
